Organism: Rattus norvegicus
Source: Alliance of Genome Resources disease annotations
Evidence codes: IEA electronic annotation

Associated genes (1):
- Ngly1 (N-glycanase 1): implicated via orthology, IEA based on ngly1 (Dre)

Further genes annotated to more specific terms (1):
Man2c1

Disease: congenital disorder of deglycosylation
A carbohydrate metabolic disorder that is charactized mutations resulting in malfunction impacting the addition of glycans to proteins.
Identifier: DOID:0060991
Synonyms: congenital disorders of deglycosylation
Parent terms: is a carbohydrate metabolic disorder
Child terms with annotated genes: congenital disorder of deglycosylation 1 (1); congenital disorder of deglycosylation 2 (1)
